# IgE-FcεRI

Organism: Mus musculus
Source: miEAA, NPInter mature

microRNAs (2):
mmu-miR-149-5p, mmu-miR-874-3p
